# malate import across plasma membrane

Organism: Schizosaccharomyces pombe
Source: Gene Ontology annotations
Aspect: biological process
Evidence codes: IDA direct assay; IMP mutant phenotype

The directed movement of malate from outside of a cell, across the plasma membrane and into the cytosol.

Genes annotated directly (1):
- mae1 (plasma membrane malate/succinate:proton symporter Mae1): involved in, IMP PMID:11526017; IDA (happens during cellular response to glucose stimulus) PMID:1293882; IMP PMID:8750236

Identifier: GO:0098714
Synonyms: malate import into cell
Parent terms: is a malate transmembrane transport; is a import across plasma membrane
